Transcription factor: EVX1 (even-skipped homeobox 1)
Species: Homo sapiens
Database: ChEA3 tissue library, urinary
Content: genes co-expressed with the factor in samples of this tissue

Co-expressed genes (300):
SYNM, RP11-231I13.2, AP005242.1, RP11-613H2.1, DEFB131A, OR5BT1P, RP13-228J13.10, RBMY2BP, RP11-98L5.5, LMOD1, KRT8P47, IL21, GOLGA2P2Y, KRTAP5-10, UBE2Q2P11, SERPINA15P, CDX1, SLC39A12, KRT18P60, AF001550.9, RP11-23J18.1, CEACAM20, RBMY2AP, RBMY2CP, RBMY2DP,
SEMG1, FAM74A3, PPP1R2P4, HMGN2P19, RP11-248C1.3, OR8B1P, RP11-74M13.6, MYL9, RBMY2NP, CPLX3, CADM3, RP11-433C9.3, LMAN1L, OR7E101P, UBE2Q2P6, RBMY2EP, ANKRD20A18P, RP11-179A10.3, DES, ZNF839P1, RP11-481L19.2, CICP4, RP11-481L19.3, SSPN, RP1-300I2.3,
ITLN2, ACSM4, OR8T1P, SERTM2, RP11-741G21.1, RP5-944M2.4, SRD5A2, PAGE2B, ATP8A2P1, OR8B10P, RAB44, CSPG4P5, NBPF5P, CTC-490E21.12, DRC11L, TRGV4, MS4A15, OR8B6P, RP11-15B24.3, FBXL22, TRAJ53, HMGN2P20, RP11-192N10.2, RP11-342A23.1, AL135791.1,
RP11-454P7.3, RP11-403I13.4, KIZ, AC009491.2, RP11-686G8.1, RP11-132M7.2, BMS1P3, CSAG1, CTD-2547E10.6, AL365273.1, NPIPB1P, CSPG4, SVIL2P, AC087499.9, RP11-241I20.4, RP11-440I14.4, RTP1, SEMG2, RP11-401E9.3, GUSBP6, RP11-175I6.1, REREP1Y, HNRNPA1P76, CIDEC, PRAC2,
AC090774.2, OR51C1, MRPL35P2, RBMY2KP, AC016991.1, TRAV8-3, CTD-2207L17.1, ZNF337, RP11-1221G12.2, CSAG2, OR7E13P, DEFB109A, IFITM4P, ANKFN1, NBPF7P, CYP4F24P, TRBV27, NBPF1, RP11-231C14.6, FAM90A2P, CD99P1, RP11-478C6.2, INHCAP, HMCN2, RP11-96C23.11,
TRGV5, RP11-98L12.2, RP11-145E5.5, RP11-611L7.2, HMGN2P30, TDH, RP11-672F9.1, TSGA13, NUP210P3, CT83, CACNB2, RP1-37E16.12, RP11-91K8.4, CCDC150P1, BCORP1, TUBB8P11, RP11-844P9.2, RP4-809F18.1, RP11-404P21.9, RRN3P2, HMGN2P35, RAB28P5, CYP4F23P, RP11-632K20.2, DEFB109B,
ZNF512, FGF10, RP3-370M22.8, RPL23AP11, HSFY2, ARSLP1, STARD5, CSPG4P10, RP11-529I21.2, TSSK1B, LDHAL6B, OR8A3P, CXADRP3, RSU1P3, RP11-481A20.10, H1-12P, TMEM256P1, GPR79P, GARIN4, OSTN, RP11-55J15.2, ANOS2P, ZNF550, PIK3R6, AC005779.2,
OR5E1P, OR7E12P, UBE2L2, FAM166AP3, CTC-295J13.3, ADAM7, RP11-212D3.2, USP9YP14, PTMAP4, RP11-212P7.1, RPSAP41, RP11-506K19.1, VIPR2, RP11-344E13.1, TSPY22P, HTR2A, MALRD1, HCG22, SHISA6, ENPP7P4, AF011889.5, ANKRD20A9P, NPY2R, MBL3P, ZFP90,
ZNF761, ILK, CSPG4P11, MICD, RP11-472I20.5, RP11-303G3.6, DUXAP8, PDXDC2P, PARGP1, ULK4P1, C3orf80, PARP4P3, MYOT, BMS1P4, BLID, AC131097.4, ATE1OSP, ADAM20P1, KCNC2, RPL7P42, RP11-12A20.11, HCG27, FAM90A1, RP11-81A22.5, SIGLEC17P,
UHRF2P1, CTD-2583A14.9, ACYP2, RP13-33H18.1, GOLGA8M, PFN1P6, TMEM247, RP11-551L14.8, OR2C3, SIGLEC6, CSAG3, RFPL1, RFPL3S, TRGV2, RPL23AP52, OR52H2P, SIGLEC16, GIMD1, AC007875.2, C1QTNF9, NLRP3P1, RP11-274B21.13, GTF2IP6, RP11-69H7.2, SEPTIN7P6,
AC243587.1, HMGN2P5, ENPP7P1, RP11-458D21.5, AC096579.13, RP11-403P17.5, SULT1A3, AGAP10P, RPL23AP1, GRM3, PFN1P4, RP11-353N4.5, CHMP4A, RP11-1281K21.1, ARHGEF25, RP11-402G3.3, HSPD1P6, RP11-382B18.5, FAM238A, PRICKLE2, RP11-182J1.14, AMY1B, CCDC192, RP11-574K11.31, RPL23AP53,
RPL23AP2, IDSP1, TMEM238L, IGKV2D-10, ZNF137P, HCAR3, RP11-402G3.5, RP11-848G14.2, STON1-GTF2A1L, ULK4P2, RP11-252A24.2, SPDYE18, PHF24, PRR13P2, RP4-777O23.3, FOXN3, CC2D2B, BP-2189O9.2, AC007322.7, ADH1A, RP11-323I15.3, CH17-13I23.3, ADAD2, CSNK1A1P3, ZNF816
